Relations of Homo sapiens UPP2 in curated interaction databases, through Pathway Commons

UPP2 interacts with CCZ1 (BioGRID) [PMID 33961781]; CCZ1B (BioGRID) [PMID 33961781]; LNX1 (IntAct/BioGRID) [PMID 32296183]; MEOX2 (BioGRID) [PMID 26871637]; MRPL28 (IntAct/BioGRID) [PMID 32296183]; SIAH1 (IntAct/BioGRID) [PMID 25416956, 26871637]; VIM (BioGRID/HPRD) [PMID 11278417].